GO term: delta1-piperideine-2-carboxylate reductase activity
Species: Macaca mulatta
Database: Gene Ontology annotations
Description: Catalysis of the reaction: NADP+ + L-pipecolate = NADPH + delta1-piperideine-2-carboxylate.
Identifier: GO:0047125
Synonyms: D1-piperideine-2-carboxylate reductase activity; delta 1-piperideine-2-carboxylate reductase activity
Parent terms: is a oxidoreductase activity, acting on the CH-NH group of donors, NAD or NADP as acceptor
Aspect: molecular function
Evidence codes: IEA electronic annotation

Genes annotated directly (1):
- CRYM (crystallin mu): enables, IEA
